Organism: Homo sapiens
Source: HGNC gene groups

Members (87):
TRB, TRBC1, TRBC2, TRBD1, TRBD2, TRBJ1-1, TRBJ1-2, TRBJ1-3, TRBJ1-4, TRBJ1-5, TRBJ1-6, TRBJ2-1, TRBJ2-2, TRBJ2-2P, TRBJ2-3, TRBJ2-4, TRBJ2-5, TRBJ2-6, TRBJ2-7, TRBV1, TRBV10-1, TRBV10-2, TRBV10-3, TRBV11-1, TRBV11-2,
TRBV11-3, TRBV12-1, TRBV12-2, TRBV12-3, TRBV12-4, TRBV12-5, TRBV13, TRBV14, TRBV15, TRBV16, TRBV17, TRBV18, TRBV19, TRBV2, TRBV20-1, TRBV21-1, TRBV22-1, TRBV23-1, TRBV24-1, TRBV25-1, TRBV26, TRBV27, TRBV28, TRBV29-1, TRBV3-1,
TRBV3-2, TRBV30, TRBV4-1, TRBV4-2, TRBV4-3, TRBV5-1, TRBV5-2, TRBV5-3, TRBV5-4, TRBV5-5, TRBV5-6, TRBV5-7, TRBV5-8, TRBV6-1, TRBV6-2, TRBV6-3, TRBV6-4, TRBV6-5, TRBV6-6, TRBV6-7, TRBV6-8, TRBV6-9, TRBV7-1, TRBV7-2, TRBV7-3,
TRBV7-4, TRBV7-5, TRBV7-6, TRBV7-7, TRBV7-8, TRBV7-9, TRBV8-1, TRBV8-2, TRBV9, TRBVA, TRBVB, TRBVC

Gene group: T cell receptor beta locus at 7q34 (TRB)
The TRB locus at 7q34 contains TRBV (variable) genes, TRBD (diversity) genes, TRBJ (joining) genes and TRBC (constant) genes. References: PMID:24600447.
Identifier: HGNC group 372
Parent terms: subgroup of T cell receptor beta (TRB)
